# Mannosyl-oligosaccharide Mannosidase Activity (GO:0015924)

Organism: Homo sapiens
Source: Enrichr library GO Molecular Function 2026
Set type: genes annotated to a Gene Ontology molecular function
Resource: http://www.geneontology.org/

Genes (9):
MAN1B1, EDEM1, MAN1A1, EDEM2, MAN1C1, EDEM3, MAN2A1, MAN1A2, MAN2B2
